microRNA set: intracellular steroid hormone receptor signaling pathway
Species: Mus musculus
Database: miEAA, miRPathDB GO Biological process mature

microRNAs (13):
mmu-miR-135a-5p, mmu-miR-511-5p, mmu-miR-34c-5p, mmu-miR-23b-3p, mmu-miR-664-3p, mmu-miR-135b-5p, mmu-miR-23a-3p, mmu-miR-449b, mmu-miR-449a-5p, mmu-miR-532-5p, mmu-miR-503-5p, mmu-miR-582-5p, mmu-miR-449c-5p
